dorsal root ganglion development
Danio rerio, Gene Ontology annotations

The process whose specific outcome is the progression of a dorsal root ganglion over time, from its formation to the mature structure.

Identifier: GO:1990791
Synonyms: DRG development
Parent terms: is a ganglion development
Aspect: biological process
Evidence codes: IGI genetic interaction; IMP mutant phenotype

Genes annotated directly (3):
- ryr3 (ryanodine receptor 3): involved in, IGI with ryr1a PMID:29754802; IMP PMID:29754802
- ryr1a (ryanodine receptor 1a (skeletal)): involved in, IGI with ryr3 PMID:29754802; IMP PMID:29754802
- reck (reversion-inducing-cysteine-rich protein with kazal motifs): acts upstream of or within, IMP PMID:26051822
